Congenital prekallikrein deficiency
Homo sapiens, Orphanet rare diseases and associated genes

A rare genetic coagulation disorder characterized by the usually incidental laboratory finding of a prolonged activated partial thromboplastin time (aPTT) but normal prothrombin time, due to a deficiency of normal prekallikrein or the presence of nonfunctional prekallikrein. Most patients remain clinically asymptomatic, although an association with cardiovascular conditions (hypertension, myocardial infarction, other coronary artery diseases, and ischemic strokes) and venous thrombosis, as well as rare cases with increased bleeding tendency have been reported.

Identifier: ORPHA:749
Parent terms: is a Rare hemorrhagic disorder due to a constitutional coagulation factors defect

Associated genes (1):
- KLKB1 (kallikrein B1): disease-causing germline mutation(s), PMID:15461630 PMID:20301226
